# Upregulated p>0.005 and fold-change >1.5

Organism: Homo sapiens
Source: Enrichr library Enrichr Users Contributed Lists 2020
Set type: gene lists contributed by users
Resource: https://maayanlab.cloud/Enrichr

Genes (610):
ABCA1, ACOD1, ACVRL1, ADM, ADORA2A, ADORA2B, ADORA3, ADRA1A, AEBP1, AGER, AHR, AIM2, AKIRIN2, AKT2, AMBP, ANKRD17, ANPEP, ANXA2, ANXA2P2, APC, APP, ARG1, ARHGEF11, ARID5A, ARNT,
ASH1L, ATF2, ATF3, ATF4, ATG16L1, ATG5, ATXN7, AXIN1, AXL, B2M, B3GNT2, BACH1, BAG1, BAK1, BAP1, BCL10, BCL2L1, BCL2L11, BCL3, BCL6, BECN1, BIRC2, BIRC3, BIRC8, BMPR2,
BNIP3L, BRAF, BRD2, BSCL2, BSG, BTG2, C1QTNF12, C3, C3AR1, C5, C5AR1, C5AR2, CALR, CASP1, CASP8, CAV1, CCL18, CCL2, CCL22, CCL3, CCL3L1, CCL3L3, CCL5, CCND2, CCNT1,
CCR1, CCR2, CCR4, CCR5, CD14, CD160, CD200, CD300LD, CD36, CD38, CD40, CD44, CD47, CD69, CD86, CDK5R1, CDKN1A, CDKN1B, CEACAM1, CEACAM5, CEACAM6, CEACAM7, CEBPB, CEBPD, CEBPE,
CFB, CFLAR, CHUK, CISH, CLCN5, CLEC10A, CLEC6A, CLEC7A, CLIC4, CLOCK, CLTC, CLU, CNOT7, COCH, COPA, CREBBP, CREM, CRKL, CRY1, CRY2, CSF1, CSF2, CSF2RA, CSF2RB, CSF3,
CSK, CSNK2A1, CSNK2A3, CSTB, CTH, CTNNB1, CTSC, CTSD, CTSK, CTSL, CTSV, CTSZ, CX3CL1, CXCL1, CXCL10, CXCL2, CXCL3, CXCR4, CYBB, CYLD, DAXX, DCAF1, DDX3X, DDX5, DNAJB4,
DNAJB6, DPH5, DRD1, DUSP1, DUSP5, DYRK1A, EBI3, EDN1, EFNA2, EGLN1, EIF2AK2, EIF4E, ELF4, ELK1, ELK3, ELK4, ELL, ENG, EP300, EPOR, ERN1, ERO1A, ETS2, EZR, F10,
F3, F7, FABP4, FABP5, FABP5P3, FAS, FBXL5, FBXO42, FCER1G, FCGR1A, FCGR1BP, FCGR2A, FCGR2B, FCGR2C, FGF2, FHL2, FLOT1, FLT3LG, FMR1, FOLR1, FOS, FOSB, FOSL1, FOSL2, FOXO1,
FOXO3, FTH1, FYN, FZD5, FZR1, GAB2, GAB4, GAPDH, GDF15, GFI1, GIPR, GJA1, GNA13, GNAI3, GNB1, GNB2, GNRH1, GPC1, GPR132, GRB2, GRN, GTF2B, HBEGF, HBP1, HDAC1,
HDAC3, HDAC5, HDC, HES1, HIF1A, HIF1AN, HMGA1, HMOX1, HOXA5, HSP90B1, HSP90B2P, HSPA1A, HSPA1B, HSPA5, HTATIP2, HTT, ID2, IFIH1, IFIT2, IFNAR1, IFNAR2, IFNB1, IKBKB, IKBKE, IKBKG,
IL10, IL10RA, IL11, IL15, IL18, IL1A, IL1B, IL1R1, IL1RN, IL23A, IL27, IL2RB, IL2RG, IL33, IL36A, IL36G, IL36R, IL36RN, IL4R, IL6, IL7, ING1, ING2, INHBA, IPMK,
IRAK2, IRAK3, IREB2, IRF1, IRF2, IRF4, IRF5, IRF7, IRF9, ISG15, ITCH, ITGA3, ITGA5, ITGA9, ITGAV, ITGAX, ITGB1, ITGB2, ITGB3, JAG1, JAK1, JAK2, JAK3, JUN, JUNB,
JUND, KAT2B, KDM1A, KDM3A, KDM5B, KDM6B, KLF3, KLF4, KLF6, KRAS, LCN2, LDLR, LGALS1, LGALS3, LGALS8, LIF, LIPE, LIPG, LITAF, LRPAP1, LTB4R, LY6E, LY96, LYN, LYZ,
MAML1, MAP2K1, MAP2K3, MAP2K4, MAP3K1, MAP3K14, MAP3K8, MAPK11, MAPK3, MAPK7, MAPK8, MAPK9, MAPKAPK2, MARK2, MAX, MC3R, MCL1, MCOLN2, MDM2, MECP2, MED1, MEN1, MFSD2A, MIF, MLX,
MMP14, MMP9, MNDA, MRC1, MSR1, MTPN, MVP, MXI1, MYBPC3, MYD88, N4BP1, NAB2, NCF4, NCK1, NCOA6, NCSTN, NDRG1, NEK6, NFATC1, NFE2L2, NFIL3, NFKB1, NFKB2, NFKBIA, NFKBIB,
NFKBIE, NFKBIZ, NLRC5, NLRP3, NOD1, NOD2, NODAL, NOS1, NOS2, NOTCH1, NPC2, NPFF, NPLOC4, NPPA, NR1D1, NR1H2, NR3C1, NR4A1, NR4A2, NRIP1, NUCB2, NUPR1, OSM, PADI2, PAF1,
PARG, PARP9, PAX5, PDE4B, PELI1, PF4, PF4V1, PGF, PIK3CA, PIM1, PINK1, PKM, PLAC8, PLAGL2, PLAT, PLAUR, PLTP, PML, PNPLA8, PNPT1, POLDIP3, POLR2A, POR, POU2F2, PPARD,
PPP1R13L, PPP1R15A, PPP2CA, PRDM1, PRKCD, PRKCE, PRNP, PROCR, PSEN2, PSG1, PSG3, PSG4, PSG6, PSG7, PSG8, PSG9, PSMB10, PSMB8, PSMB9, PSMD14, PTAFR, PTBP1, PTEN, PTGER2, PTGES,
PTGS2, PTPN2, PTPN22, PTPRC, PTPRE, PTPRJ, PTTG1, PTTG2, PTTG3P, PYHIN1, RAB7A, RAC1, RAC2, RACK1, RALA, RAMP3, RAP1B, RAP1BL, RARA, RARG, RARRES2, RASSF1, RB1CC1, RBM5, RBPJ,
RC3H1, RCAN1, REL, RELA, RELB, RETN, RHOB, RICTOR, RIPK1, RIPK2, RIPK3, RLIM, RND3, RNF20, RPS6KA4, RUNX2, S100A10, S100A8, S1PR1, SAFB, SAFB2, SAMSN1, SAT1, SBDS, SCARA3,
SCARB2, SDC1, SELE, SELENOS, SERPINC1, SERPINE1, SERTAD1, SETD2, SGK1, SH3GLB1, SHARPIN, SIN3A, SIN3B, SIRT6, SLC16A3, SLC39A4, SLPI, SMAD1, SMAD4, SMAD7, SNAI1, SNW1, SOCS1, SOCS3, SOCS6,
SOD2, SP3, SP4, SPHK1, SPHK2, SPP1, SPRY2, SPTLC2, SQSTM1, SRC, STAT1, STAT2, STAT3, STAT5A, STAT6, STK40, SUMO1, SYK, SYVN1, TANK, TAPBP, TAS1R3, TBK1, TCF4, TCIM,
TET2, TGFB1, TGFB3, TGM2, THBD, THBS1, THBS4, TIA1, TIAM1, TICAM1, TIMP1, TIPE2, TIRAP, TLR3, TLR8, TLR9, TNC, TNFAIP3, TNFRSF12A, TNFRSF18, TNFRSF1A, TNFRSF1B, TNFRSF8, TNFRSF9, TNFSF10,
TNFSF13B, TNFSF14, TOLLIP, TRADD, TRAF2, TRAF3IP2, TRAF6, TRAF7, TREM1, TREX1, TRIM21, TSC22D1, TSC22D3, TSLP, TXN, TYK2, UBA1, UBA7, UFD1, USF1, USP18, USP41P, VCP, VDR, VEGFA,
VHL, XBP1, XDH, XIAP, YWHAZ, ZBP1, ZC3H12A, ZEB2, ZFP36, ZFYVE16
